Disease: Masked Hypertension
Species: Homo sapiens
Database: Rat Genome Database disease ontology annotations
Description: Phenomenon where increased BLOOD PRESSURE readings taken in non-clinical settings (e.g., HOME BLOOD PRESSURE MONITORING) do not replicate in clinical settings.
Identifier: DOID:9006218
Parent terms: is a hypertension
Evidence codes: IEP expression pattern

Genes annotated directly (1):
- ADIPOQ (adiponectin, C1Q and collagen domain containing): IEP PMID:19222669
